# goiter

Organism: Homo sapiens
Source: Enrichr library OMIM Expanded
Set type: genes associated with a disease
Resource: http://www.omim.org/downloads

Genes (83):
- ADCY1 (adenylate cyclase 1)
- ADCY2 (adenylate cyclase 2)
- ADCY5 (adenylate cyclase 5)
- ADORA2A (adenosine A2a receptor)
- ADRB2 (adrenoceptor beta 2)
- AHR (aryl hydrocarbon receptor)
- AIP (AHR interacting HSP90 co-chaperone)
- AKAP13 (A-kinase anchoring protein 13)
- APC (APC regulator of Wnt signaling pathway)
- ARHGEF4 (Rho guanine nucleotide exchange factor 4)
- ARNT (aryl hydrocarbon receptor nuclear translocator)
- AXIN2 (axin 2)
- BUB1 (BUB1 mitotic checkpoint serine/threonine kinase)
- CAV1 (caveolin 1)
- CAV3 (caveolin 3)
- CCND1 (cyclin D1)
- CDK1 (cyclin dependent kinase 1)
- CDX2 (caudal type homeobox 2)
- CEBPA (CCAAT enhancer binding protein alpha)
- CGA (glycoprotein hormones, alpha polypeptide)
- CREB1 (cAMP responsive element binding protein 1)
- CREBBP (CREB binding lysine acetyltransferase)
- CRHR1 (corticotropin releasing hormone receptor 1)
- CSNK2A1 (casein kinase 2 alpha 1)
- CSNK2A2 (casein kinase 2 alpha 2)
- CTBP1 (C-terminal binding protein 1)
- CTNNB1 (catenin beta 1)
- CXCR2 (C-X-C motif chemokine receptor 2)
- DRD1 (dopamine receptor D1)
- DRD2 (dopamine receptor D2)
- EGFR (epidermal growth factor receptor)
- EP300 (EP300 lysine acetyltransferase)
- FOS (Fos proto-oncogene, AP-1 transcription factor subunit)
- FUS (FUS DNA/RNA binding protein)
- GIPC1 (GIPC PDZ domain containing family member 1)
- GNAI2 (G protein subunit alpha i2)
- GNAQ (G protein subunit alpha q)
- GNAS (GNAS complex locus)
- GTF2B (general transcription factor IIB)
- HDAC2 (histone deacetylase 2)
- HMGA2 (high mobility group AT-hook 2)
- HNF1A (HNF1 homeobox A)
- HNF1B (HNF1 homeobox B)
- HNF4A (hepatocyte nuclear factor 4 alpha)
- HSP90AA1 (heat shock protein 90 alpha family class A member 1)
- IGF1R (insulin like growth factor 1 receptor)
- IQGAP1 (IQ motif containing GTPase activating protein 1)
- JAK1 (Janus kinase 1)
- JAK2 (Janus kinase 2)
- KPNA2 (karyopherin subunit alpha 2)
- LHB (luteinizing hormone subunit beta)
- LHCGR (luteinizing hormone/choriogonadotropin receptor)
- MEN1 (menin 1)
- MNG2 (multinodular goiter 2)
- MNG3 (Multinodular goiter-3)
- NCOR2 (nuclear receptor corepressor 2)
- NFKB1 (nuclear factor kappa B subunit 1)
- NHERF1 (NHERF family PDZ scaffold protein 1)
- NKX2-1 (NK2 homeobox 1)
- NR2F1 (nuclear receptor subfamily 2 group F member 1)
- OPRD1 (opioid receptor delta 1)
- PIK3R1 (phosphoinositide-3-kinase regulatory subunit 1)
- PLAG1 (PLAG1 zinc finger)
- POU2F1 (POU class 2 homeobox 1)
- PPARA (peroxisome proliferator activated receptor alpha)
- PPP2CA (protein phosphatase 2 catalytic subunit alpha)
- PRKACA (protein kinase cAMP-activated catalytic subunit alpha)
- PTGIR (prostaglandin I2 receptor)
- PTK2 (protein tyrosine kinase 2)
- PTPN13 (protein tyrosine phosphatase non-receptor type 13)
- PTPRK (protein tyrosine phosphatase receptor type K)
- PTPRU (protein tyrosine phosphatase receptor type U)
- RELA (RELA proto-oncogene, NF-kB subunit)
- RGS18 (regulator of G protein signaling 18)
- SMAD1 (SMAD family member 1)
- STAT3 (signal transducer and activator of transcription 3)
- TFAP2A (transcription factor AP-2 alpha)
- TG (thyroglobulin)
- THRA (thyroid hormone receptor alpha)
- TPO (thyroid peroxidase)
- TSHB (thyroid stimulating hormone subunit beta)
- TSHR (thyroid stimulating hormone receptor)
- VIPR1 (vasoactive intestinal peptide receptor 1)
